ZNF683 (zinc finger protein 683)
Homo sapiens, ChEA3 tissue library, circulatory

Content: genes co-expressed with the factor in samples of this tissue

Co-expressed genes (300):
PKD2L1 AIM2 RP4-742C19.12 ACOD1 SIGLEC9 IL2 TRGV4 RP11-271C24.3 HSPE1P14 MTND1P27 PMFBP1 HDC AC010980.2 DCSTAMP XCL1 AC007906.1 ZDHHC11B IL10 C1DP1 TCHH FCGR1BP RP3-370M22.8 ATP5MC1P6 TTLL10 GAP43
CLEC12A MTCO3P8 RP11-268I9.4 CYP21A2 RGS2 NDUFB10P1 SDR42E2 RP11-158D2.1 AC133965.1 RP11-1217F2.1 ADH7 MPIG6B RP11-101E19.8 GZMA CD48 AC008074.1 LAG3 FBP1 IL18RAP AGGF1P9 RP11-465B22.3 GZMB ASGR2 KLF2P1 RP11-96L14.7
HMGN2P9 CDKL3 NAPSB CALM1P2 NKG7 MS4A6A ZNF10 CYCSP30 RP11-102M11.1 RP11-402P6.6 CCL8 AC006042.8 TNIP3 LYSET CTD-2309H9.4 HLA-DQB1 CD2 COX17P1 CEACAM4 SYCP2 PNRC2P1 IFITM8P RPS29P12 CTD-2057J6.2 GS1-115M3.4
TERB1 CD3D RP11-366M4.17 RPL21P24 NDUFS5P3 AL132640.1 CD58 NCF1B AC068044.1 GPR132 CCL5 RP11-446P9.1 KLF3P1 AC092651.1 CNBD2 FCGR1A CTD-3105H18.5 RP11-142L4.2 HIGD1AP12 RPS26P43 FCGR1CP JAML RP5-875O13.6 CYCSP1 OTOA
RP11-692M12.5 CIRSR RP5-1009N12.1 ATP5MKP1 RPL31P7 MTND2P13 ZNF830 C1DP4 CTD-2006C1.13 RP3-477M7.5 HLA-DPB1 OR4F13P ITIH4 RPS17P14 RP11-68I18.2 SASH3 RPS19P1 EEF1DP2 TPSD1 CST5 ITGB2 TRAT1 RPS15AP9 PIGHP1 GPR183
CXCR6 RP11-820K3.3 BIK GPR65 CICP12 RP11-190C22.1 AURKAP1 NDUFB4P12 TEX14 RPL37P1 HIGD1AP14 SKAP1 RP11-561N12.2 PNLIPP1 ZAR1L GLRX2 CD96 ATP5PDP2 SIGLEC17P AC007679.4 EFCAB14P1 CTD-2647E9.1 FFAR1 ATP5MGP7 MEIKIN
RPS15AP18 AIF1 FASLG NT5C3A RP4-799P18.5 IGHVII-23-1 FRMD8P1 KLRB1 RPS19P3 RPL30P11 RP1-273G13.2 RP11-443I9.1 SSX5 RP11-739N20.3 PILRA RPSAP73 CIMAP1B PGA3 AC009362.2 RPL39P28 RPL17P11 RP11-480N24.4 FAM178B CYCSP44 RP11-14K2.1
LAIR2 SNRPEP5 MTCO2P33 RP11-704M14.2 RP11-589N15.1 CTC-470C15.1 TRAV5 RP11-790I12.6 TMPRSS11CP TRAJ4 DYNLL1P7 PTP4A1P5 RP11-618I10.3 GARIN4 NDUFB9P1 LAMTOR3P2 RP11-63A23.2 EIF4E2P2 RP11-164O23.5 H2BC2P SUGT1P2 RPL21P122 AC007325.1 RP11-622A1.1 TMPOP1
CTD-2200P10.3 SMIM11P1 RPL31P9 SETP7 AC025750.5 RP11-156G14.6 RP11-158I9.1 ELOCP29 AGGF1P6 OR10AA1P RPL31P12 RP11-791G16.5 AC007389.2 TUBD1 RP11-457M11.6 AC108059.2 RPL37P2 MRPL40P1 ELOCP33 SULT6B1 RP11-178C3.1 HCG4P11 VWA3B ILDR1 MYBPC2
RPL37P10 FADS2B GOLGA8F AC004920.2 DPPA5P1 HMGB3P18 GPR55 EMX1 RP11-834C11.12 RP11-75L1.2 FTH1P22 RP11-319C21.1 RP11-141C7.5 COXFA4L3 FOXE1 GPATCH11P1 RP6-22P16.1 TMPRSS11A AC074338.4 CCL4L2 HIGD1AP3 GFI1 RPL23AP38 RP11-829H16.1 RPL35P6
TRAJ32 LCK CYCSP43 FCF1P7 AL049794.1 CLPS CTC-398G3.1 RPS20P1 RP11-331H13.1 RP13-198D9.4 CRLF2 BCL11B RP11-76H14.2 MRPS18CP4 CD8B CPA3 RP13-444K19.1 HMGN2P34 RP11-420K14.1 RP11-174N3.4 BARX1 XTBD1P2 RP11-82H13.2 GPR19 C1GALT1P1
RP11-108K3.5 TRBJ2-1 NRN1L EIF1P6 TMEM114 AOC1 CTD-3066C23.1 ADPRH EIF1P1 RPS15AP17 IFNG FOXH1 RP11-157G21.2 SRRM1P3 BAAT MRPS18C CTD-2353N24.1 PLA2G2C MIOX RPL12P47 RP11-1094M14.7 SUB1P3 ZNF157 OR2T11 SMIM35
